# pICln-Sm protein complex

Organism: Caenorhabditis elegans
Source: Gene Ontology annotations
Aspect: cellular component
Evidence codes: IBA biological aspect of ancestor

A protein complex that contains pICln (CLNS1A) and several Sm proteins, including SmD1, SmD2, SmE, SmF, and SmG.

Genes annotated directly: part of, IBA (5):
F40F8.11 snr-3 snr-4 snr-5 snr-6

Identifier: GO:0034715
Synonyms: 6S pICln complex
Parent terms: is a Sm-like protein family complex; part of cytoplasm
